Organism: Homo sapiens
Source: GTRD 20.06 (part 3 of 10)
Method: at least one ChIP-seq meta-cluster of the factor in the promoter, -1000 to +100 bp from the transcription start site

Bound genes, continued:
ATP2A1, SLC34A2, HNRNPH3, ENSG00000257935, SAMM50, RMND1, ENSG00000236514, LINC03012, GMCL1, TRMT1, RNA5SP392, SLC6A20, AL157400.3, ZFP2, CHST13, COLGALT1, MAGOHB, ENSG00000235020, MAPK8IP1, ATG14, SYNRG, SNORD73A, ENSG00000272772, MIR6089, RNA5SP497,
OR8B10P, ASB10, GRM6, ZNF814, SNRPD1, ACOX3, KIFC3, TUB, TWF2-DT, LINC00517, ACTN4, LOC102724323, LINC02623, ENSG00000261886, GJA10, SPACA9, PLXNA2, ENSG00000260249, EI24, ENSG00000267321, RNU6-612P, HCAR1, HTRA1, ERVK3-1, SHROOM1,
MIR4449, ENSG00000263326, LINC01402, AL359710.1, ENSG00000213612, TCF3, TDP1, DCAF5, TRMT2A, UBR4, SMYD4, ENSG00000270919, FOXJ1, ENSG00000224311, LCE1A, AL392172.1, NRIP2, SKAP2, PRKAG2-AS2, AC005730.3, EXTL3-AS1, FMNL1, AIMP1, ENSG00000230067, LINC02316,
KLHL27, BIRC5, AC021035.1, MTCH2, ENSG00000264589, AL139035.1, EGLN1, SNORA3C, AC092681.2, ENSG00000279311, IGHV1-45, RAP1A, ENSG00000254854, HSD17B14, CENPS-CORT, LOC100421259, CIITA, DDERMMAL, TRIM42, TRIM65, GNG12-AS1, ENSG00000234206, ENSG00000227160, LOC102723536, WNT8B,
MAP2K2, LRRC4B, ENSG00000213411, ENSG00000229989, CC2D2A, IGFBP2, ERICH1, ANKK1, ENSG00000279879, RN7SL473P, RAB24, ZNF416, KRT10-AS1, OR7E105P, ICE2, LINC02406, TRAJ37, TTC33, LGALS13, SDHAF1, ENSG00000279255, TRIP10, SSPN, MDM2, ENSG00000241532,
EBNA1BP2, OR10Z1, ALOX5, MIR4435-2HG, BHLHE40-AS1, ENSG00000260057, CCDC144CP, ENSG00000235647, LINC00620, PIAS3, LOC107985792, GALNT6, MMP2, SLC27A5, EGFLAM, CDC27, SETDB2, ENSG00000283179, ENSG00000282527, CSNK2A1, RHBDD2, SLC35G1, ASTN1, AIM2, PPP4R3B-DT,
LINC01561, ZYG11B, ENSG00000243766, AL359237.1, INS, AP1M1, RACK1P3, PRR23E, KIAA0319L, ELL3, ARPC2, RN7SL49P, XIRP2, SLC6A19, C1orf198, LOC100130881, SNRPA1, TMEM30A-DT, PCBP1-AS1, FOXA2, ERG28, LOC105371899, LINC01255, MEG3, ICAM4-AS1,
IGFBP7-AS1, AC004637.1, MED15P5, MIR4291, IMPA1, ASZ1, AL357833.1, ATG9B, AL353622.2, SRSF5, MRM1, ENSG00000268061, LINC01550, L1CAM-AS1, CNNM2, TSPAN14, ZNF490, MIR6720, PUS7L, AC090952.2, NF1, AP003119.1, NRXN2, WDR38, BAMBI,
MIR4290, AC025171.5, ENSG00000250174, MAP3K15, TMA16, AC114488.3, MUC6, OLFM3, ENSG00000233492, ENSG00000250253, FHIP1B, TMEM237, TRPA1, LIN37, POU2F1, AC016405.1, MIR1271, ENSG00000268758, CLDN4, ADAM19, ENSG00000255236, HNRNPH1, CDKN1C, OSBPL6, MOB1B,
EGFL8, PLEKHO1, PNN, ENSG00000270680, LOC107985020, CPN2, MYRF-AS1, RIMS2, YES1, KRT18P29, MBNL2, ENSG00000231585, MGAT4D, HOXB-AS3, EZR, ENSG00000229167, MARVELD3, PRKD3-DT, NDUFA5, FBXO33, IL17RD, RPLP1P10, LOC124904137, DEPDC4, MOCS3,
ENSG00000283101, TMEM223, LOC124904544, MIR875, RINT1, ANAPC11, RNASE12, HOXB7, UBL4A, FMNL1-AS1, AL162400.1, AL096828.1, AP005901.2, TAF1C, CHFR, ZNF34, ENSG00000173954, DIXDC1, SLC6A3, C3orf38, ZFAND2B, MIR181D, MYOD1, PSMG1, ENSG00000214857,
KCTD10, AC044873.1, AC011998.3, ENSG00000240919, LINC01527, RAB11B, KLHL42, ENSG00000273129, ENSG00000230137, LOC105372558, ZNF570, AC007656.2, ENSG00000218868, ZMIZ1, LSM1, MIR7153, PHLPP1, ENSG00000259869, LINC01686, LINC01490, RPL36P6, CRYL1, IQCJ, ENSG00000264404, RTCB,
MBD3L1, RHOB, LOC112268173, EMC7, NBPF17P, ZNF852, NETO2, GNPDA2, BRD9P1, DSE, ACTG1P25, PPP1R2, ENSG00000257125, BATF2, ENSG00000240048, ZNF254, PGM3, SMIM13, DEFB1, ENSG00000253553, LOC390282, UBALD1, WDR74, MYH14, FPGT-TNNI3K,
SRSF8CP, NPM2, CRELD2, AC005746.2, CISD2, GJB3, NISCH, AC254633.1, ENSG00000264920, AC013731.1, KLF10, LL0XNC01-250H12.3, EID2, PEF1, MATCAP1, ZNF721, ZNF232-AS1, CNOT8, AC016257.1, AC124301.1, DES, RAI2, NUDT2, AC121338.2, ENSG00000260101,
RGR, ENSG00000223986, RNA5SP60, TMPRSS6, AC064853.1, UBE2M, D2HGDH, FARSA-AS1, AC131235.3, RNU6-221P, CIMIP7, DDIT4, ENSG00000232185, ZBED3-AS1, KIAA1143, H2BC5, NUDCD2, CDX2, AEN, ENSG00000225710, TMEM11, ENSG00000274430, ENSG00000233447, SNRPF, BHLHE41,
ADCK1, AC012464.3, DEFA11P, ENSG00000251151, ZP1, APBB1IP, TTC12-DT, ZNF691, MIR1537, GAPDHP49, MIR3151, ENSG00000283411, ENSG00000277966, E4F1, TAAR5, BPHL, NEUROD6, TRIM66, ABI3BP, LMO7-AS1, IL27, CD46P1, OR2Y1, ENSG00000281873, KANK3,
ABCA11P, VTI1B, ZNF567, PAK3, MRPS9, MSANTD4, ZNF385A, DOK1, SDCBP, CBR4, TSPAN31, NONO, GALR1, WDR55, ENSG00000198788, TMEM203, KCNMB2, ENSG00000225914, KCND3-IT1, ENSG00000267990, DMD, AFDN, CHRNA9, EML5, ZNF585B,
AQP3, VPS25, REDIC1, CDS1, LINC00374, ENSG00000205822, ENSG00000236939, ENSG00000140650, PSD4, KCNH1, PKP2, LOC124901186, ENSG00000271128, LDB2, MIR4500HG, PPP2R2B, SCG2, ADGRA3P1, RNU6-678P, ADK, ATP1A4, TUBA1A, SCIRT, CTAGE14P, FHAD1,
MIR5194, TPX2, RYR2, MTA1, SCAMP1, TULP3, TRAPPC3, MRPL53, MIR3690, SMAD3-AS1, C1D, CSK, SPTY2D1, GCOM1, AC004522.3, CPT1B, VASN, SLC2A1-DT, ERLIN2, AC116351.2, ZNF175, SEPTIN4, CORO7, ADAMTS8, RAMACL,
AC020978.5, GGN, DBF4B, IL12B, IL9, ZNF782, MTOR, CADM4, ENSG00000224032, CNOT4, TRIM27, BTNL8, KBTBD8, PHC2, SOD3, TEKTL1, LINC01739, ABCF1, CZIB, NEMP1, ENSG00000279839, FAM178B, LOC124904795, ENSG00000236807, ANKEF1,
UCHL1, LINC00479, MVP, ENSG00000265982, LCIIAR, MLKL, MATN3, SPIRE1, ENSG00000256937, BTN1A1, LINC03033, LTN1, SFTA3, ENSG00000176998, MOV10L1, AL355095.1, LONRF2, ENSG00000266954, RNF7, GFI1B, TSN, LINC01275, H2BC2P, KRT78, SMPD4,
LINC02716, ENSG00000251011, ZNF503-AS2, RAB19, FRAT2, NCK2, ENSG00000233008, LOC101929488, RNU1-72P, H2BP9, WWTR1, PTGDS, GRK4, ZNF654, ENSG00000232618, ZNF792, NFYC, CA4, HIF1A-AS3, H4C1, MIR744, TBC1D17, SIK3, AC106795.5, ARFRP1,
GOT1-DT, AC018716.1, MHENCR, TVP23C, SLC8B1, NOPCHAP1, ABHD11, ENSG00000283010, RCE1, ENSG00000255916, LCN6, SUGCT, ERICH6B, LOC101928596, BCCIP, EIF4A2, MIR4477B, ENSG00000279742, DNAJC27-AS1, ENSG00000225981, SHANK1, ARL11, BBS10, VPS18, ZNF341-AS1,
NUTM1, CSGALNACT2, AASS, TRBV7-2, NINL, ZNF32, ENSG00000228601, RPL7L1P8, ARRDC4, ENSG00000261574, USP20, CA8, ENSG00000230821, BABAM1, LOC124903567, CDKAL1, LONRF2P1, CGGBP1, ATP2A2, AL132711.1, PXT1, SULF1, CERS2, ENSG00000224786, ENSG00000274922,
TAF6, TEX36-AS1, PPP1R35-AS1, ENSG00000254314, ENSG00000183308, TUSC2, REXO1, CHMP2A, NEUROG2, MEFV, UBE2I, PPP1R1C, LOC390846, ENSG00000273720, TACC3, ENSG00000234446, PAH, ENSG00000271086, PHF20L1, ENSG00000272081, AC005381.1, PDXP, LOC105372971, EDN3, NDUFAB1P1,
TRBV27, PRAF2, SNORA16A, GALNT4, RPL36A-HNRNPH2, PPP3CB, TMEM59L, ELMOD3, ENSG00000250339, AC018558.3, RAB33B-AS1, PIK3R6, ENSG00000233058, RNA5SP115, EWSAT1, MTCYBP9, AC132938.1, ENSG00000283421, CCR2, MAP3K20, AL589739.1, RNU6ATAC, CFAP74, GRIA4, ENSG00000229017,
TRAF1, FBXL15, RIGI, AMER2, POT1, TMED1, CFAP77, AL138957.1, CRISPLD1, MSH4, PDE5A, ANKRD62, IL15RA, GFOD2, ENSG00000265125, ZP2, SERPINI1, ENSG00000225978, MYO1A, NKAPP1, CADM1, ENSG00000232756, DYNLT2, LBH, MIR6841,
NT5C2, LRRC40, JTB, ENSG00000283251, ARHGAP39, TBC1D30, CARTPT, CBY1P1, TBC1D3P5, TMEM170A, HDGFL2, AL121885.3, DPP8, ENSG00000232654, LINC00554, NABP2, LOC105373496, FASTKD2, C19orf18, INSIG1-DT, OAZ3, CDKN2A, WDR64, XPO5, PHOX2B,
FAM86GP, ENSG00000277413, RTEL1P1, ZNF652-AS1, PCAT4, S100PBP, SHOX2, NIP7, LINC01770, ITIH2, GGCX, TRBJ2-4, HPDL, UBFD1, AC103691.2, PCNX1, IGLV6-57, ENSG00000274086, H4P1, RIOK2, NTAN1P2, AL355102.1, PHLDB2, HOXA9, TRAV13-2,
AP3D1, GNAS, SGK2, RAB39A, MCHR2-AS1, Z97353.2, GNRHR2P1, C1orf216, MRPS21P5, RNU1-129P, MRS2, FGGY, VASH1, MIR6750, ENSG00000214743, ENSG00000263396, TRPC7-AS2, ENSG00000236269, ENSG00000227803, RABAC1, AP4E1, ZNF521, RAMP1, AL139424.1, NFASC,
CNPY4, ENSG00000225940, MIR106AHG, OR52B3P, BMPR1A, COLEC11, ENO4, ENSG00000271251, LINC01591, WTIP, ENSG00000255144, FGF9, KMT5C, ENSG00000264345, MIEF2, DNM1L, MTBP, OR1AB1P, ENSG00000224713, AP000424.2, AP001496.2, RABGGTA, ZFC3H1, FRG2KP, SYTL1,
ENSG00000275437, MIRLET7IHG, CCDC18, ENSG00000249189, MIR503, GREM1-AS1, PEX11A, Z99916.1, LINC02055, ARSA, ZNF609, LOC105379342, VPS45, RPL26P31, RPL36AP54, LINC02823, NFKBIB, SEPTIN7P9, LINC00937, TTC28-AS1, ENSG00000246575, AL359878.1, PENK, LINC02912, PRO1804,
RPL23A, AC243773.1, ENSG00000244065, MIR4725, C1GALT1C1L, ENSG00000280188, LINC00343, ENSG00000272657, G6PD, LCN10, MIR3174, ENSG00000267147, AC009961.1, TMEM78, ENSG00000244142, CDRT4, DLAT, TMEM178A, FCN1, PARD3, ZNF511, AC104532.2, ENSG00000279572, EYA3, DUX4L17,
AL513320.1, MIR4301, ENSG00000263585, ATP6V0A1, EMX1, MTCO2P24, FAM124A, AGPS, EMC3, ECEL1, LINC00454, KIF23, MYBPC2, ADPRM, PGS1, PUS1, ENSG00000238022, HCG9, ENSG00000260037, ZNF827, ENSG00000226822, MTND4P28, MAPK1IP1L, LOC101927708, ENSG00000259380,
CDC25C, SF3B2, CREBBP, PPP5C, ENSG00000257070, ENSG00000279368, GAU1, ZDHHC9, FAM222B, HSPA6, LRRC23, BCL6B, ENSG00000273472, STMN3, IRF2, ADAMTS5, DNER, LINC01336, MIR4742, AC104316.2, CIZ1, TBILA, OTUD7A, MSRA, RAB1A,
ANKZF1, TMEM169, SPIRE2, TPM4, RPS14P10, ROBO2, ANKRD33, SERINC4, ALG1, AC016027.2, SLC22A6, AC090948.2, ZNF441, GRAP2, TMEFF2, MIR543, ZNF775, ENSG00000262352, VARS1, IL6, NSRP1, MAN2A2, NR1D1, RGCC, CSPG5,
CDK7, LOC100130612, ARX, STAG3L5P, RASGRF1-AS1, SNORD115-2, TIMM50, ENSG00000250971, VWA5B2, AC016903.1, AC009487.3, ZNF160, UBE2L5, TANAR, INHBA, HNRNPR, USP35, ENSG00000226356, AC068385.1, LOC388282, ABCG4, TBX5-AS1, CENPL, KCNJ2, DHX34,
TMCC3, AL109741.3, SLC11A2, PPP1CB, ZBTB7B, COQ7, AC137735.1, ENSG00000276386, CITED1, SIM1, TMEM65, PGBD4, COX10, HOXD11, MARVELD1, ENSG00000228095, MSL2, BMP6, RAPGEFL1, ENSG00000229254, MCM8-AS1, LSINCT5, ENSG00000241859, CIMIP1, ORC1,
CRACR2A, ENSG00000247699, ENSG00000260157, MIR200CHG, MIR4795, MDFIC, ENSG00000165121, OR52R1, ZNF485, AL121992.2, IRX3, PLXNA3, KRTAP12-1, AC145124.1, AC090912.1, SAT2, UCK1, SCAF1, LURAP1L-AS1, CHMP1B, OR11H6, ENSG00000271418, MIR4486, PDXK, GATA2,
NRGN, SOX10, DUSP14, NPHP3-AS1, ZMYM2, CLCF1, COL25A1-DT, ST6GALNAC2, RNA5SP483, MAN1B1, ENSG00000229814, CSNK2A2, SMOX, DEPP1, DNAAF11P1, CTF2P, ATP2A3, S100A4, DLX6, GAS1RR, SP4, ARHGAP6, CBX5, MLF1-DT, POLR3F,
LINC01503, ENSG00000228242, GPR39, ENSG00000253823, ANKRD42, ZNF696, UBE2H, LINC03025, PPP1R7, PRTFDC1, AC092903.2, MLLT6, AL031767.1, AC018926.2, ABHD8, NRSN2, SFRP1, RNU1-58P, LINC01280, HIST1H3B, UGT1A12P, CDK9, Z93930.2, TCP11, PNPLA8,
COQ8A, EEF2K, ENSG00000111850, LOC124900367, ENSG00000214584, TPBG, AC106795.3, KMT5AP3, C6orf58, ERC1, HERPUD2-AS1, DSG4, ZNF79, EPPK1, SPG11, RPL21P76, YKT6, DEPTOR, E2F8, SPTB, NRAD1, ENSG00000273171, AC134775.1, BNIP5, ZNF414,
MIR3659, ENSG00000233933, GALK2, TES, CD83, AC007652.1, HMX1, STXBP5L, ENSG00000273025, FBXO3, AC078906.1, SERPINA10, GRWD1, NPHP1, MED7, CNKSR2, PRKCQ-AS1, CSNK1G2, AC026495.1, TUBB4A, ADAM9, RANBP3L, ZNF449, POLDIP2, ZBTB41,
ENSG00000266527, PPP1R12B, RPSAP3, KIF18A, ENSG00000278933, RNU4-78P, MNX1, CHST14, MIR132, PCDH9, TUBB4B, PAX5, PPP2CA, MTCL2, PLCH1, ITPKB-IT1, ENSG00000279993, MIR548F4, ENSG00000226363, NAA60, FLYWCH1-AS1, CCDC32, LOC105377198, ENSG00000255730, FLJ33534,
ARHGAP23, ENSG00000253395, CFAP68, ENSG00000249412, ARL10, ENSG00000251108, TRBV3-1, PTMS, ENSG00000228835, NMRK2, CBX2, KCTD8, ASPHD2, ENSG00000227028, CABYR, HEPACAM, AP001626.1, ATF7-NPFF, MIR34B, SLC6A15, ENSG00000272172, ZNF592, ENSG00000246889, TUBG2, KRT8P33,
ENSG00000234336, ENSG00000260475, ENSG00000272104, ENSG00000260281, AL133492.1, PRDX6, FSCN3, OPCML-IT1, ENSG00000256148, ENSG00000228485, ANO1, RNU7-192P, GLB1L3, SCGB3A1, TCAF1, ESM1, EXOC3L1, AC113607.1, RNF43, AL031733.2, RMI2, ZNF566, AC091979.2, AC005342.2, ENSG00000215184,
ENSG00000224761, DAZAP2, GTPBP1, ENSG00000279861, AC000067.1, MIR200C, TRAPPC10, KANK1, ENSG00000270354, AL049780.2, ROSSALIND, UBA6, SYNJ2BP-COX16, IFT52, AC021594.1, ALG1L9P, TGDS, GALNT11, IGKV3-11, MIR9500, GHRL, LOC124900536, RPL35A, MGAT5B, EXOSC9,
NOL11, ENSG00000203441, TOX4, LOC101928389, ENSG00000227141, MATN1, ENSG00000234518, AC006058.3, LINC01018, AC104389.5, TRIM63, ENSG00000274500, CFAP57, AC118758.3, ABLIM3, CLIP4, IKBIP, RN7SL835P, AFF2, SLC7A5, ENSG00000237380, ENSG00000271938, STXBP3, NBEAL1, ZNF341,
RAB35, RN7SL397P, ENSG00000258114, BAIAP3, C6orf15, IL25, LINC02535, LINC03015, RNA5SP120, EFCAB14, AC022148.1, TPTEP1, AC074327.1, ZFYVE21, AC022001.2, CHRNA1, AC131212.1, GGA1, ARHGDIG, LARGE2, ENSG00000251342, HSPB8, CAPN13, SPPL2A, CHMP2B,
BTK, EIF3G, SAP18, LOC105374971, SRGAP2, GGT7, ZNF429, KCNH3, PSMA7, RBMX2P1, ENSG00000279339, ENSG00000260828, RNU7-182P, RPS6P21, C5orf34, EME1, AL121672.3, FZD4-DT, AC107926.1, LMTK1, RNU2-23P, FAM50B, ENSG00000232515, TOE1, RABGAP1L-DT,
PACRG, RAD21, KDR, HS3ST1, MIR2113HG, RDX, TRPV2, SCARNA18B, GRIK3, C12orf60, SETD4, AP001453.1, C18orf32, TOMM70, RNF122, ACTG2, ENSG00000258863, MST1, AC100830.2, ANGEL1, RNU6-679P, SRPK2, CYMP, LIN28B-AS1, TRABD,
ENSG00000279161, ENSG00000267750, SLC25A32, SIRPB2, SLX4, ENSG00000256420, MTARC1, HSDL1, NMNAT3, AQP1, ENSG00000220804, RAB33A, SFT2D3, AC022706.1, LINC01409, AL583852.1, AL359915.1, RPS5P5, REC8, VPS13C, GTF2B, PLRG1, AL121584.1, OTUB2, CHAT,
UTP23, P4HA3, PGBDF, CDK17, FNTB, ENSG00000233766, GID8, NDUFAF4, IGF2BP1, PINX1, AC245427.1, PERM1, ENSG00000276496, EPHA1, ENSG00000223508, ENSG00000262008, CCL5-AS1, ENSG00000214546, LAMB1, LPIN3, ANKRD62P1, SRSF1, PELP1, LINC00334, MYLIP,
PIGF, KCNJ9, MECR, ENSG00000255075, LOC101060067, ENSG00000230402, CCDC110, ENSG00000272721, WDR54, RNA5SP390, COL5A3, HAPSTR2, COL18A1, PIM3, APCDD1L-DT, TMOD3, SLC39A9, MORF4L1, SLC25A45, ADA, LINC02186, TOM1L2, NIFK, ENSG00000215237, ABCB1,
METTL23, AC245884.1, MIR4708, ERLEC1, OR7E55P, MMACHC, NANOGP3, COL23A1, UGP2, ZNF529, RNPC3-DT, ASB5, FAM184B, ABCA6, ZNF385D, PLXDC2, EVI5L, PRM3, FZD3, AC009041.1, AL033504.1, DAP-DT, AC008940.1, AC005392.1, ENSG00000232979,
THUMPD1, SNRNP200, TRPS1, MIR4432HG, GAS2L1, SQLE, ADGRL3, LTF, ALDH1A2, SPCS1, ZNF345, ENSG00000235848, CACNA1C-IT2, LATS1, TMEM255A, ENSG00000227038, SLC35F4, SMARCAL1, ENSG00000236816, CNMD, ENSG00000235945, MIR548XHG, AC003986.2, ZBED3, RN7SL429P,
OXSR1, MPV17L2, LINC01551, ANKS4B, AC022613.2, H3-3B, LOC124904522, PBX3, NCOA5, CYB561D2, ENSG00000279704, GALC, TRHR, ENSG00000268997, BHLHA15, AC002470.1, AL512625.2, MIR3973, ALPK3, STK36, H3P41, LOC107984574, PDCD2L, DR1, ENSG00000196741,
GFRA3, LOC124900270, TP53INP1, DERL3, ZDHHC8BP, ENSG00000225221, MAGEC1, CPSF7, FKTN-AS1, C3orf22, MIR5008, ENSG00000182000, CAMKK2, DRC11L, HEXIM1, HDHD3, RNU7-110P, FAM86HP, TNFRSF10C, REV1, ENSG00000235888, RLF, KCNS1, ENSG00000232909, ENSG00000248727,
LRP1B, TLR1, SNORD1C, COL18A1-AS2, GLIPR1L1, HLA-DOA, TRAV26-1, TG, TSPAN19, CTHRC1, MPHOSPH9, AC023034.1, DRG1, RNA5SP21, AC108025.1, IST1, HLA-H, BAG3, TNFRSF10D, CHILL1, UFD1-AS1, Z99758.1, KRTAP12-4, SCAT1, ENSG00000260729,
INPP1, HSPA9, CSF1, HMX2, NBEA, UBR7, AC012531.1, AL807752.2, SKP1P5, CD1B, CDIPTOSP, ENSG00000237166, ZNF596, ENSG00000224273, ENSG00000260519, ENSG00000280105, ADGRE1, XYLT2, ZNF420, TTC22, KCNN2, ELAVL4-AS1, KCNH4, SLITRK2, TBX10,
ANKRD34A, ANO7, DNAAF3, ENSG00000277831, LOC107986494, DPYSL2, RNF32, SVOP, AC105393.2, FBXO22, OXCT2P1, ILF3, PPP1R13B-DT, C1S, USO1, ENSG00000182257, CCDC66, ATP2B1-AS1, SERPINC1, RELT, SMIM20, ABHD10, ARHGDIB, CCNF, CSPG4BP,
CSTP2, CSF2RA, EHF, AC087623.2, AANAT, LINC02901, AC124319.1, LIFR-AS1, FARSB, CDC5L, LOC124900564, AOAH-IT1, AL021878.2, ZNF366, AC007405.3, ID3, DPH5, FARS2, TMEM183A, KCNAB1-AS1, ENSG00000257271, DEFB135, AIF1L, NPHS2, ENSG00000270804,
SERTAD3, CALHM6, ZSCAN32, TRAJ47, ENSG00000260109, GPS1, NDUFAF7, PKNOX2-DT, CPEB1-AS1, ENSG00000232389, MTMR12, DPP9, ENSG00000273291, RAB6D, FAM86JP, ENSG00000242147, IL11, ENSG00000241211, TTLL13, ZNF331, AL589843.1, ENSG00000232073, COX20, LFNG, CASKIN2,
HAND1, LBX1-AS1, TOP2B, AL161747.2, GOLGA4, TASOR, HCFC1R1, ENSG00000224295, ENSG00000255672, ENSG00000259609, PRR13, MPP7, KCNK12, LPGAT1, TLE4, DHCR7-DT, IGHV1-68, OR6K6, RIPPLY3, STAMBP, KLHL6, AL358790.1, RPL32P23, SNORD26, AC136624.1,
AL139349.1, SARAF, TMEM175, AC103564.1, SLC39A13, SIGLEC15, ARHGEF2, LINC00506, SDK1-AS1, ENSG00000275372, AP006621.1, ENSG00000231079, ZNF337, RWDD1, ENSG00000279329, AC008764.6, ENSG00000254860, SPATA7, CYP4F35P, NUTM2B-AS1, SNRPG, RPF1, GOLIM4, CDYL2, IGSF3,
CAMK2D, RPUSD3, TECTA, ATP6V1B1-AS1, SLAMF1, AC132872.1, UBC, NSUN6, AC008750.5, NPPC, NRARP, FOXO3, TRIM59-IFT80, DYTN, PMEPA1, AC024651.2, RNASEH1P2, LINC01352, FOXO1B, RNA5SP335, ZDHHC11B, ABITRAM, BBS9, CDC40, MROH6,
TSPO, AARSD1, BIN3, IL36RN, GRIK2, RNA5SP269, CCNE1, ENSG00000271707, C10orf67-AS1, NT5M, ENSG00000283549, ENSG00000248283, SLC7A5-AS1, TK2, DBIL5P, ZMYM1, MIR1244-3, SUSD5, RN7SKP143, MAPK8IP1P1, ZNF140, RNF152, AL138831.1, GRB2, ENSG00000259356,
LRRC43, TNFRSF18, RELA, ENSG00000236411, ENSG00000257847, SAXO4, ENSG00000225879, BAD, LOC124900372, AL136172.1, OLMALINC, AP002768.1, AC018904.2, ENSG00000280331, CSTA, HNF4A, CAMK2G, GRHL1, HAUS5, ACP7, HHAT, AC099063.1, ENSG00000235930, SLC19A2, AC021739.2,
RPL34-DT, DTWD1, C16orf96, UBE2I-AS1, DIP2B, POLE3, MYOM3, MIR4470, PSMC4, GMPPB, AC007423.1, DAB1, DMRT2, GSE1-AS1, EPN1, HECTD4, KARS1, ENSG00000224820, B3GNT5, B4GALNT3, ALDH9A1, ASMER1, LINC01082, SNORD15A, KIF9,
LOC100129344, LINC01260, ENSG00000274520, AC125611.3, NKX3-2, POU5F1, ENSG00000257119, TP53BP1, AC011815.1, CD99P1, GLTC1, ENSG00000265626, FAM13B, C8orf34, ENSG00000213816, ENSG00000224291, MIR4646, ENSG00000256035, POLR1B, RN7SL60P, SPATA41, ZKSCAN8, KRR1, FHIP1A, AC114956.3,
WBP1, ENSG00000237436, PCDHB1, COPS7B, ARRDC3, ACVR2A, ZRANB2, RNF146, CXCR3, SAP30L-AS1, ENSG00000262097, AL360182.2, AP001893.3, MAGI1-IT1, RN7SL828P, ZBTB38, MEPCE, AL359764.1, HMOX2, RASEF, SH3PXD2A, ACAD10, AL049597.2, CECR2, NOAZFP,
IL23A, AL161668.2, HSPA1B, BTN2A1, RAB20, DUSP16, FCRL3, ZNF599, FUBP3, ZNF394, EIF2B1, ENSG00000242324, BBX, MFSD8, LINC02844, GLI4, RNU6-543P, ENSG00000169093, TSPAN5, KATNAL2, IL17B, AC125603.1, RBM8A, ZNF2, AC004160.1,
GSTM3, AC134772.1, ZNF821, MINDY4B, AC013468.1, ZNF232, TMEM117, GABRA1, ENSG00000238045, ENSG00000224302, RICTOR, ENSG00000232352, CARMIL1, ZNF738, TMED5, LOC105378933, FBXL12, PRKCZ-AS1, AC012615.1, AC004908.2, ENSG00000263293, ENSG00000271443, DUSP6, FGFR2, MANEA-DT,
TSPEAR-AS1, RPS2P28, ADHFE1, SELENOOLP, HMGCS1P1, RN7SL657P, CTTNBP2NL, CDK2AP1, SNRPN, TAF1D, OSCP1, ENSG00000214880, COL16A1, ADAMTS20, ENSG00000230882, ITGB2-AS1, AC114321.1, CEP162, CNGA2, WNT6, HVCN1, ENSG00000253691, AL160035.1, ZNF804A, PLAA,
CDK2AP2, AKAP8, ACSS2, BAHCC1, GTF2IP12, MIR1258, FADS1, SMARCE1, PROM1, SMKR1, RNF157-AS1, HOMEZ, CAPS2, CD109, ENSG00000259195, ERCC3, IPO11, PRICKLE2-DT, GPC1, PLCD1, TMEM176B, ENSG00000170688, ENSG00000268849, ENSG00000230690, RO60,
ENSG00000130201, ANKRD35, CDH13-AS2, HERPUD2, ZNF667, UTP11, RBM27, ENSG00000278337, SNORD12C, ENSG00000267477, ENSG00000235912, JCAD, LINC01285, ENSG00000226779, S100A3, RN7SK, SRRM2, HMGN1P15, EXOSC4, INPP5B, CDH20, AF096876.1, ENSG00000256552, CNOT1, SSR3,
ENSG00000198948, AC011939.3, NLRC5, PIK3R5-DT, C2CD2, DLEC1, UBR5, PALS1, COL24A1, MACROD2, LINC02070, AFG3L1P, AC244250.1, CHMP4B, TRIP12, TRAM1, AC109462.2, HOXD8, ZNF697, SCAMP3, PKM, RAN, ENSG00000226036, ENSG00000279696, CCNYL1,
GALNT13, MAP1S, PUSL1, CASP8, CHDH, COP1, CCND3, SPEF1, MYL3, PRDX5, AP001972.1, PREPL, CHTOP, ASGR2, MRPL53P1, RBM11, TPGS1, GPN3, KRCC1, BHMT, SUCLG2, SLCO3A1, DMTF1-AS1, SLC6A13, LOC100287290,
NCK1-DT, RUVBL1, SNHG25, PRDM4, CYP2D8P, WDR4, ENSG00000282501, KRT24, ENSG00000271711, PECAM1, GADD45B, RPPH1, AC079612.2, ABRACL, PDGFRL, PRDM14, ENSG00000236698, ENSG00000226427, FLJ16779, AC136475.3, BCL3, YPEL1, CYP11B2, SH3BGRL3, ENSG00000232050,
RN7SL803P, ACSBG1, ENSG00000262470, TRIP6, CYB5D1, ADGRD2, ENSG00000267764, CNTN6, LRRC37A16P, ENSG00000268336, RIC1, AC018680.1, NXF3, ENSG00000218803, CLSTN3, RRN3P1, GTF2H4, AC009097.2, CARNS1, PCDHA4, AC104393.1, OR7E24, IFNL4P1, TUBD1, NFKB1,
HNF1A, ENSG00000251539, SYCE1L, AC245884.9, ENSG00000259595, ENSG00000240524, AC073316.1, KPNA3, TPRN, AL096828.2, S1PR3, LIMK1, AC119427.1, AC138761.2, CDX1, TTC34, SRI, MYO9A, PPM1E, RNU6-731P, AC027644.3, ZNF439, TSPAN8, HLTF-AS1, ENSG00000279426,
ENSG00000213212, SOX1-OT, LOC124903750, PCDHB12, TMEM132E, MRAP2, FIP1L1, AC112219.2, TRMU, TIMM10, VIPR2, MACIR, CALB1, CNIH1, HSPH1, DAGLB, AC055717.2, NPTN-IT1, VGLL3, SPPL2B, ENSG00000251360, NALF1, ENSG00000267760, ENSG00000235280, DNAJC13,
ARHGAP10, SAMD5, LHB, SLC12A7, NLRP9, ZBTB47, BAK1, BORA, LACTB, CD2AP, APOO, SPATA16, C11orf58, AC003092.1, AC007448.3, ZNF44, SLC25A6P4, GOT1, ENSG00000257954, ENSG00000244144, TSPAN13, TRARG1, ELOVL3, CTSC, TIPIN,
ALG9, CYP2E1, ENSG00000279153, AC004080.2, AC064836.3, BIN1, INTS11, ENSG00000266036, LINC02875, PBXIP1, MIR3065, VAPA, SAP30BP, LOC105371240, RN7SKP75, PLCH2, PRMT3, CEND1, RFX2, ENSG00000262703, SUPT20H, ENSG00000233292, ENSG00000243781, LOC347097, ECHS1,
ARPC1BP1, FLT4, SOCS6, CMIP, C8orf82, LINC00158, ENSG00000250651, TLN1, ENSG00000259338, C2orf15, AC015631.1, ENSG00000259339, GSDME, PPIL3, LINC02068, AP001062.3, TNFSF9, ARHGEF15, TEKT4, ANAPC5, RAB35-AS1, PCED1CP, CSTF2T, RTN4RL2, ASXL2,
DNAJB1, TSHZ3, CDK11A, DEPDC1B, ENSG00000272884, MAFG-AS1, CALD1, LOC124904917, LOC124907725, PRICKLE2, SSBP2, KCNK7, ENSG00000259093, GPX4, PEAK1, TP73-AS2, IDI1, SNTG1, GAK, IGFL3, TPGS2, ENSG00000250316, ENSG00000263682, SMIM45, GK,
RPL7P16, SCML4, ENSG00000279221, ENSG00000242640, ENSG00000260274, ARPC1A, DRC10, COXFA4L3, SEMA4B, RNF5, MIR6825, PABIR3, GCC2-AS1, ENSG00000229360, USP8P1, FZD7, HMGB1P50, C3orf62, ZNF354B, CCT7, AC010776.2, ATL1, RNU1-1, AC018553.2, ENSG00000115239,
KLHL29, AC004706.1, MIR4648, DCAF15, UBQLN4, ZNF292, GFUS, MYO1D, ENSG00000264876, AC009309.1, CERS5, ENSG00000270969, MTFR1L, RPL23AP7, TOMM40L, RASSF8-AS1, ENSG00000259493, PBX1, ZNF66, ENSG00000231920, FAM41C, ATP5ME, RABEP2, CLVS2, MIR5002,
RPS28, ENSG00000253669, B3GNT3, KLHDC9, POM121, SNHG28, ENSG00000248121, DGAT1, LENG8-AS1, FLNC-AS1, MIR10B, ARL2BP, AL365181.3, AC027688.2, TSSK1B, HERC5, SPTLC1P4, CPLX2, ADARB1, MYBPC1, PSTK, MAP3K13, LELP1, SLC25A21, PHKB,
MAGOH-DT, EGFL6, ENSG00000243243, LOC101928748, C8orf34-AS1, ERO1A, ENDOG, ENSG00000204791, EEF1AKMT1, ZNF680, MIR3181, IL6RP1, SNORD116-3, MCTP2, ENSG00000280351, GXYLT1, AIFM3, CNR2, PCDHB7, TKTL1, ENSG00000271047, NCAM2, AC078909.2, MTCL1, LOC124900229,
TARS3, GNG10, NPAS2, CASP7, PIK3AP1, ENSG00000236957, EIF4E, AC136475.7, LOC124903931, CPEB2-DT, MT-TS1, PARD6A, PLEKHG3, RAP1B, PLEK2, ENSG00000279901, LILRA5, ENSG00000219159, PTBP1, MVD, MPV17L, ARIH2OS, AFF1, PANO1, ELMOD2,
KRT19P2, SBSPON, YY1AP1, ENSG00000230911, RAMP3, ENSG00000276019, ARHGEF17-AS1, STARD4-AS1, LINC01748, CSRP2, TMEM184C, RSU1, ADAMTS16, ENSG00000249996, FAM47E, PRRX1, EXTL1, ANKS1A, ENSG00000229539, AC127024.6, ARPIN, CRBN, AL390195.1, FXYD6-FXYD2, PIK3CB,
GCLC, PGAP3, ENSG00000269533, TRMT44, PRDX6-AS1, HSDL2, ENSG00000249572, CRYZL1, ZNF606, UBE2C, ENSG00000199883, NT5DC4, LINC02223, TMEM254, ENSG00000260440, ENSG00000280040, CD2BP2, ENSG00000254045, DLX1, MRPL57P8, GDPD2, ENSG00000199415, RAB7B, CPD, TMEM42,
ENSG00000260742, ARLNC1, EML4-AS1, ENSG00000270500, KCNJ10, SLC36A3, AKR1B15, PMFBP1, AJ009632.2, H2AC13, LINC02168, H3C8, CPXM2, SLC8A1, KCNQ1, GABRD, CERS1, CEACAM1, POC1A, CAP1P2, LINC00473, DEFA7P, ENSG00000233830, TKT, FOLH1,
EIF2AK1, PCBP4, CRYBB2P1, GPR160, PLCL1, PCSK1, ENSG00000256737, LINC01227, RNA5SP110, ENSG00000270299, OGFR-AS1, ENSG00000264772, CLCNKB, TENM2, KRTAP5-5, MTO1, RN7SL261P, FAM186A, ZMAT3, RRP1, ENSG00000278964, KARS1P2, GSTO2, RNU6-799P, LINC01252,
EXOSC8P1, GCNT2, RAPGEF6, CC2D2B, LAP3, ENSG00000270960, RBM48, ORAI2, AL132857.1, LOC646548, PEPD, ENSG00000213076, PARD6B, DNAJC25-GNG10, OR10G7, FAUP4, LINC01726, LOC124902847, IGFL1, ENSG00000251015, THOC5, LINC01397, MIR8052, AJ003147.2, ENSG00000279753,
TAF11, ARMCX3, GPD2, SYAP1, MPLKIP, ENSG00000247735, TIPE1, MANCR, ENSG00000250344, ENSG00000221961, BTAF1, RADIL, TACC1, KIZ, CCL3-AS1, ZNF816, BLACAT1, RNU4ATAC, ENSG00000233928, SPTBN2, ENSG00000248767, GUSB, SUGT1-DT, ANK2, CREB3L2,
ENSG00000249679, ZNF777, ENSG00000282933, FBF1, TMEM26-AS1, BMF, H2AC11, COL4A4, IMP4, ENSG00000257951, CEACAM7, ENSG00000231909, MDK, UBE2E2-DT, GOLGA6A, SLIT1-AS1, KRTAP5-14P, MIR548F3, ENSG00000236533, AL513324.1, ABCD2, NDUFAF3, MIR1289-1, OR7E35P, DDX52,
ENSG00000224289, ENSG00000229970, PHF10, LOC105369595, ANKS3, RARG, AC092070.3, MIR7160, SLC4A9, NPRL3, ENSG00000156273, SEMA3A, CETN3, USP54, CLPS, ZNF584, ENSG00000280412, AC013640.1, ISL1-DT, C1GALT1, RNF25, TMED2, ENSG00000259372, CTSZ, MIR4472-1,
DNM1P47, ENSG00000217178, IGSF9B, ENSG00000233509, ENSG00000279684, GOLGA4-AS1, RNA5SP207, LRIF1, ENSG00000280303, ENSG00000237753, LOC100419639, VPS8, SLC25A48, ENSG00000265888, TMEM233, AC010997.5, ENSG00000256925, ENSG00000249283, ZNF512, PDLIM2, ANOS1, DYRK4, FDXR, FNDC5, TMEM239,
POLR2B, SGTA, RN7SL183P, PSME2, POU2AF1, ENSG00000268107, UBE2D3, RHPN1-AS1, SLC25A39, AC008438.2, CROCC2, CZIB-DT, CT69, TBCD, DHX38, KRT8P7, STXBP5-AS1, ENSG00000213561, GPR37, SMAGP, AC006003.1, AC007849.1, UHMK1, CORIN, MARK3,
POU3F3, SEL1L2, ENSG00000256280, ZBED4, NTHL1, TMUB1, CKAP2L, ENSG00000254817, AC007950.2, ENSG00000253415, ENSG00000186493, MLEC, KCNQ1OT1, AJ239328.1, MIR210, CTDSP1, ENSG00000283162, AC073578.2, CEP63, SLC25A6, FIRRM, IL5RA, UBXN7-AS1, LGALS8, ENSG00000230310,
GABPB2, TBPL1, ENSG00000236008, AC099508.2, AMPD1, ENSG00000237347, TMEM126A, GPR157, PKD1, LONRF3, FLRT2, NOP10, ENSG00000234832, LOC100507250, WIPI2, NECAB3, SEMA3B, WDR13, ZSWIM4, RBM39, RN7SL792P, CEP152, ARMC5, CCDC30, AL352984.1,
ECHDC1, ZNF256, ACTR3, OCLN, TMCC2, PDK1, MMUT, H1-10, ANKMY1, PDIA4, MRPS12, TMEM150B, ENSG00000250677, REG1A, LEMD3, RNA5SP101, LOC124900315, SNHG19, RPL23AP28, LRRC59, ONECUT3, MOGAT3, SLFN11, ENSG00000247317, ENSG00000250105,
LOC101929536, ENSG00000231743, CACYBP, SHC3, AC079790.1, AL136301.1, LIPE, TMT1B, FGL1, HSPA2, TMPO, RN7SKP199, ENSG00000234589, ENSG00000234685, LHFPL6, ENSG00000260608, UQCRQ, ENSG00000227702, AC073263.1, LOC124905069, AC011824.4, AP003068.1, GAS2L2, PHF20, GNL1,
PARM1, CIMAP3, PHYHIP, TEAD3, ZNF415, YTHDF1, MAGI2-AS3, STAT3, TMEM179, CASTOR3P, EMID1, TLE5, AC087477.5, AC022874.1, CERK, LINC02288, SLC43A2, SPACA6, NEUROD2, CNTN3, ENSG00000213904, IGHV3-16, MSGN1, OR8D4, DYNC1I2P1,
OR2H1, LUARIS, TOP6BL, RNU6-1065P, SND1, DLGAP3, AC120498.8, C7orf25, FBXO15, NKRF, SPICE1, SERPIND1, TRIM23, ENSG00000231102, ENSG00000244273, C14orf93, TTC8, C10orf95, RGS9BP, RETN, EIF5B, CRABP1, WDR75, PIK3C3, RASSF7,
ZDHHC16, BHLHE22, MOSPD2, TMED7, NDUFB8, MTREX, RSF1, ENSG00000260403, HSPA8, RASA2, RN7SL737P, C10orf88, PPARGC1A, RAB10, ENSG00000215156, CEACAM4, PARN, MAGI3, TMEM9, ENSG00000271474, LUCAT1, PPIP5K2, OTULIN, ENSG00000213148, ENSG00000249738,
RCHY1, LINC02029, CLCN3, LOC105370670, ENSG00000253232, DDX11L17, ENSG00000253227, AL161669.3, TSEN34, GPRIN1, ENSG00000213731, NTF3, R3HDM2-DT, ZFP69B, LOC105377543, ESAM, ZNF227, ENSG00000218418, RPL7P50, ENSG00000230834, ENSG00000237836, ENSG00000255354, ATG13, AC128687.2, RCBTB2,
DPP3, DDX39B, TRAJ59, GPLD1, ENSG00000230756, NR2F1, ABCA10, ENSG00000257476, BMI1, ENSG00000228283, AC011498.1, DNAAF4, IKZF3, PCBD2, H2AC25, ENSG00000276771, DNM1P49, ENSG00000280167, ENSG00000220734, DDX54, PABPC5, CCDC140, PTPRN, ANK3, ENSG00000176222

Factor: SUZ12 (SUZ12 polycomb repressive complex 2 subunit)
